# Thin Retina Outer Nuclear Layer MP:0008515

Organism: Mus musculus
Source: Enrichr library MGI Mammalian Phenotype Level 4 2024
Set type: genes associated with a phenotype
Resource: http://www.informatics.jax.org/

Genes (122):
- Pde6b (phosphodiesterase 6B, cGMP, rod receptor, beta polypeptide)
- Rom1 (rod outer segment membrane protein 1)
- Impg2 (interphotoreceptor matrix proteoglycan 2)
- Mertk (MER proto-oncogene tyrosine kinase)
- Pou4f2 (POU domain, class 4, transcription factor 2)
- Prcd (photoreceptor disc component)
- Slc24a1 (solute carrier family 24 (sodium/potassium/calcium exchanger), member 1)
- Slc4a7 (solute carrier family 4, sodium bicarbonate cotransporter, member 7)
- Uchl3 (ubiquitin carboxyl-terminal esterase L3 (ubiquitin thiolesterase))
- Clcn2 (chloride channel, voltage-sensitive 2)
- Sirt6 (sirtuin 6)
- Ptpn6 (protein tyrosine phosphatase, non-receptor type 6)
- Abca4 (ATP-binding cassette, sub-family A member 4)
- Cx3cr1 (C-X3-C motif chemokine receptor 1)
- Nmnat1 (nicotinamide nucleotide adenylyltransferase 1)
- Cep78 (centrosomal protein 78)
- Mef2d (myocyte enhancer factor 2D)
- Rp2 (retinitis pigmentosa 2 homolog)
- Atp1b2 (ATPase, Na+/K+ transporting, beta 2 polypeptide)
- Slc4a5 (solute carrier family 4, sodium bicarbonate cotransporter, member 5)
- Atoh7 (atonal bHLH transcription factor 7)
- Lgr4 (leucine-rich repeat-containing G protein-coupled receptor 4)
- Cln8 (CLN8 transmembrane ER and ERGIC protein)
- Cd36 (CD36 molecule)
- Kcnv2 (potassium channel, subfamily V, member 2)
- Bbs2 (Bardet-Biedl syndrome 2)
- Kcnb1 (potassium voltage gated channel, Shab-related subfamily, member 1)
- Tlcd3b (TLC domain containing 3B)
- Clcn7 (chloride channel, voltage-sensitive 7)
- Msi1 (musashi RNA-binding protein 1)
- Fos (Fos proto-oncogene, AP-1 transcription factor subunit)
- Rp1l1 (retinitis pigmentosa 1 homolog like 1)
- Chsy1 (chondroitin sulfate synthase 1)
- Ercc1 (excision repair cross-complementing rodent repair deficiency, complementation group 1)
- Rpgrip1 (retinitis pigmentosa GTPase regulator interacting protein 1)
- Reep6 (receptor accessory protein 6)
- Tub (TUB bipartite transcription factor)
- C3ar1 (complement component 3a receptor 1)
- Otx2 (orthodenticle homeobox 2)
- Nphp1 (nephronophthisis 1 (juvenile) homolog (human))
- Sod1 (superoxide dismutase 1, soluble)
- Vldlr (very low density lipoprotein receptor)
- Fscn2 (fascin actin-bundling protein 2)
- Rras2 (RAS oncogene related 2)
- Tulp1 (TUB like protein 1)
- Hkdc1 (hexokinase domain containing 1)
- Pde6a (phosphodiesterase 6A, cGMP-specific, rod, alpha)
- Rbp3 (retinol binding protein 3, interstitial)
- Agtpbp1 (ATP/GTP binding protein 1)
- Elovl4 (ELOVL fatty acid elongase 4)
- Slc7a14 (solute carrier family 7 (cationic amino acid transporter, y+ system), member 14)
- C1qtnf5 (C1q and tumor necrosis factor related protein 5)
- Tmem218 (transmembrane protein 218)
- Opa3 (optic atrophy 3)
- Rs1 (retinoschisis (X-linked, juvenile) 1 (human))
- Cacna1f (calcium channel, voltage-dependent, alpha 1F subunit)
- Chm (CHM Rab escort protein)
- Ctnna1 (catenin alpha 1)
- Lrat (lecithin-retinol acyltransferase (phosphatidylcholine-retinol-O-acyltransferase))
- Gnat1 (G protein subunit alpha transducin 1)
- Agpat3 (1-acylglycerol-3-phosphate O-acyltransferase 3)
- Lpcat1 (lysophosphatidylcholine acyltransferase 1)
- Nr2e1 (nuclear receptor subfamily 2, group E, member 1)
- Crx (cone-rod homeobox)
- Rd3 (retinal degeneration 3)
- Cfap418 (cilia and flagella associated protein 418)
- Rp1 (retinitis pigmentosa 1 (human))
- Ahi1 (Abelson helper integration site 1)
- Syne2 (spectrin repeat containing, nuclear envelope 2)
- Pde6d (phosphodiesterase 6D, cGMP-specific, rod, delta)
- Irf3 (interferon regulatory factor 3)
- Prom1 (prominin 1)
- Arsg (arylsulfatase G)
- Unc119 (unc-119 lipid binding chaperone)
- Rdh13 (retinol dehydrogenase 13 (all-trans and 9-cis))
- Stk38 (serine/threonine kinase 38)
- Oat (ornithine aminotransferase)
- Apoe (apolipoprotein E)
- Mfrp (membrane frizzled-related protein)
- Cerkl (ceramide kinase-like)
- Cep250 (centrosomal protein 250)
- Saxo6 (stabilizer of axonemal microtubules 6)
- Rpe65 (retinal pigment epithelium 65)
- Ppt1 (palmitoyl-protein thioesterase 1)
- Rbp4 (retinol binding protein 4, plasma)
- Sdccag8 (serologically defined colon cancer antigen 8)
- Pfdn5 (prefoldin 5)
- Fkrp (fukutin related protein)
- Bsg (basigin)
- Prph2 (peripherin 2)
- Dnajc5 (DnaJ heat shock protein family (Hsp40) member C5)
- Ccdc66 (coiled-coil domain containing 66)
- Mab21l1 (mab-21-like 1)
- Tubgcp4 (tubulin, gamma complex component 4)
- Hsp90aa1 (heat shock protein 90, alpha (cytosolic), class A member 1)
- Ubb (ubiquitin B)
- Spata7 (spermatogenesis associated 7)
- Tspan12 (tetraspanin 12)
- Pcare (photoreceptor cilium actin regulator)
- Nxnl1 (nucleoredoxin-like 1)
- Cngb1 (cyclic nucleotide gated channel beta 1)
- Sema4a (sema domain, immunoglobulin domain (Ig), transmembrane domain (TM) and short cytoplasmic domain, (semaphorin) 4A)
- Atp8a2 (ATPase, aminophospholipid transporter-like, class I, type 8A, member 2)
- Pcdh15 (protocadherin 15)
- Fam161a (family with sequence similarity 161, member A)
- Pomgnt1 (protein O-linked mannose beta 1,2-N-acetylglucosaminyltransferase)
- Impdh1 (inosine monophosphate dehydrogenase 1)
- Cyp4v3 (cytochrome P450, family 4, subfamily v, polypeptide 3)
- Lrp5 (low density lipoprotein receptor-related protein 5)
- Asrgl1 (asparaginase like 1)
- E2f1 (E2F transcription factor 1)
- Large1 (LARGE xylosyl- and glucuronyltransferase 1)
- Rpgr (retinitis pigmentosa GTPase regulator)
- Ttll5 (tubulin tyrosine ligase-like family, member 5)
- Cabp4 (calcium binding protein 4)
- Crb1 (crumbs family member 1, photoreceptor morphogenesis associated)
- Guca1a (guanylate cyclase activator 1a (retina))
- Rho (rhodopsin)
- Map3k1 (mitogen-activated protein kinase kinase kinase 1)
- Ncam1 (neural cell adhesion molecule 1)
- Naglu (alpha-N-acetylglucosaminidase (Sanfilippo disease IIIB))
- Whrn (whirlin)
